Organism: Homo sapiens
Source: Enrichr library Enrichr Libraries Most Popular Genes
Set type: genes that appear most often in gene set libraries or data types
Resource: http://amp.pharm.mssm.edu/Enrichr

Genes (102):
BCL11A BCL11B BCL6 BDNF BNC2 CADM1 CHD2 CITED2 CPNE1 CREB5 CTCF DDX17 DLX1 DMD E2F3 EGR2 ELAVL2 ELAVL4 EN1 ERG ESRRG ETV1 ETV5 EYA1 FEZF2
FGF12 FGF9 FLJ44313 FOXP1 FOXP2 HMGN2 HOXA10 HOXA11 HOXA2 HOXA3 HOXB4 HOXB6 HOXB7 HOXB8 HOXC4 HOXC6 IKZF2 IL1RAPL1 JADE1 JADE2 JARID2 JMJD1C KLF12 LIN28A LMO3
LMO4 LUC7L3 MBNL1 MBNL2 MEF2C MEIS2 MIR22HG MITF NCDN NIPBL NOL4 NR4A3 NRAS NUFIP2 OTP OTX2 PAX6 PCF11 PDGFB PDZRN4 PHOX2B PITX2 PKD1-LIKE PLAG1 POU2F1
PPARGC1A PPP2R2B PRDM1 PRKAG1 PTCH1 PURA RBFOX1 RUNX1T1 SALL1 SKIDA1 SOBP SOX5 STAG2 STMN1 SYNCRIP TFAP4 TGIF1 TOB1 TRERF1 USP2 WDR81 ZBTB18 ZEB2 ZHX2 ZIC4
ZMYND8 ZNF362

Gene set: Genome Browser PWMs
